RAD21 (RAD21 cohesin complex component) (part 5 of 14)
Homo sapiens, GTRD 20.06

Method: at least one ChIP-seq meta-cluster of the factor in the promoter, -1000 to +100 bp from the transcription start site

Bound genes, continued:
TEX12, AC107373.2, SLC4A5, AL080248.1, HPS6, LINC01837, BTBD1, LINC02236, FHOD3, NKAIN1, ENSG00000251123, SPINK1, SECISBP2L, RPL9P30, RPS2P24, FLII, ENSG00000275144, PWWP2A, ENSG00000175779, NUMBL, GALNT18, ENSG00000236333, USP34, ENAH, IL31RA,
RNU6-1184P, KIAA0040, ENSG00000254883, EPHA5, SLU7, SNX21, ENSG00000199523, DEFB124, OR10B1P, ENSG00000251661, ENSG00000234784, AL355300.1, SEMA4A, AC073133.2, DLG2, LILRA5, PCDHGB1, FZD4, AL512274.1, DEAF1, LOC124904152, ENSG00000264150, PSMC5, USP38-DT, TUBGCP6,
RNA5SP241, PLEKHJ1, RXFP3, TPSB2, UGDH, SFTPA2, STARD13-AS, FASTKD1, RNMT, PRRT3-AS1, Z99572.1, SNORD60, OR7E106P, CEBPZ, C1GALT1, CENPK, ENSG00000226840, ELANE, MRPL30, LINC01641, CAST, RN7SL536P, RPL21P93, LOC105371735, SYT9-AS1,
ENSG00000280285, FAM81A, ENSG00000230258, LOC102724710, RN7SL487P, Z95114.4, UBE2DNL, SCIMP, CDYL2, THBS1, DNAH2, CMIP, ALG3, TUT4, PPP2R3B, MAP4K4, ENSG00000236514, KRTAP2-3, RBM41, ENSG00000231762, ENSG00000250031, MAD1L1, MAPK8IP3, ZNF853, CABIN1,
KCTD13, ANKRD30BL, TRIM72, NADK2, METAP2, ZNF888, AC090952.2, GADD45B, ENSG00000255581, AC105137.2, ATXN7L3, AL606537.1, ZFHX3-AS1, KTN1-AS1, AC135371.1, ERMAP, DLGAP4-AS1, CLSPN, HIGD1A, MINAR1, ZNF175, PAQR6, RNY3, LOC105372705, SCAF4,
PDE4A, RNVU1-15, ATP7B, AL132989.1, AC020594.1, AL161457.1, DFFB, PNPLA5, ADAM20P3, NTNG1, RTN2, ENSG00000270299, NUP188, GAL, ITGB6, ENSG00000204709, GSAP, AP003385.3, MIR1293, HNRNPH1, ZNF703, AC009120.2, FRK, MIR4302, ENSG00000269352,
SLC7A8, ENSG00000247324, ANAPC10, SMARCA1, ENSG00000230501, RNA5SP451, H3P15, ENSG00000256844, TMPRSS4, ABCE1P1, ENSG00000278413, DAPK1, EXOC7, ENSG00000258955, FAM131A, NUP50-DT, ENSG00000223488, LGALS4, SH3GLB2, FYB2, AC024579.1, CDYL, LOC100287808, ADRA1A, MIR3122,
SPECC1L, CDH12, AC132872.1, ENSG00000251778, SLC22A17, ABI3BP, CADM2-AS2, RN7SL451P, PPIL4, AC104123.1, SPTAN1, TMEM37, LOC105377134, DOCK5, LYRM2, AP005131.2, CIMIP2B, LINC00239, RNU7-43P, SLC9B1, AC092916.1, ENSG00000261080, RASAL2, OSTF1, AL592309.2,
RNU6-141P, IRX2, TRBV13, NIT2, CKLF, FMNL1-AS1, UCMA, ENSG00000214222, PIK3R6, AC006111.3, PEX3, LINC02756, AC106900.1, PEAK1, ENSG00000226981, ENSG00000280106, RUVBL1-AS1, MOB3C, UNC13B, RPS4XP21, SLC67A2, NCAPD3, SIGLEC6, RNU6-618P, ENSG00000212717,
CENPV, MIR26B, ENSG00000250678, MAMDC2, RAB30, EHD2, LOC105376892, AC007298.1, ADNP, LRRTM2, AC022182.2, METTL14-DT, AC092868.2, AL450267.1, AC061961.1, PRRC2C, LOC124900516, C1QTNF1, IGHVII-30-21, KRTAP10-12, AHSA1, TUBB2A, ENSG00000271430, CLMN, LINC01227,
AC092745.1, OGA, NPEPPS, TMEM161B-DT, ENSG00000269516, CHRNE, TRPC6P5, ENSG00000235159, COA8, ENSG00000257403, IYD, ENSG00000227397, KCNIP1, RNU6-665P, ENSG00000230024, CNGB1, AP000432.1, LAMP2, ENSG00000217416, AC004830.2, ENSG00000266050, RNU6-237P, COASY, CDK5R2, TP53I13,
ZBTB12, BX470209.1, LOC107985688, MYL2, HIRA, RASSF3-AS1, ENSG00000228015, GABARAPL1, ENSG00000182912, MYLK3, ENSG00000258016, HGH1, ENSG00000237821, AC010997.5, MLNR, SLC30A7, IMPG1, CBX8, RPL12P10, RPSAP42, ASB17, HSF2, KRTAP12-2, MIR338, LINC01903,
CCDC169, BCAR1, ENSG00000223716, LOC105372990, RPL31P11, ENSG00000236437, ZFYVE28, LOC105372710, ENSG00000257155, SDHAP2, PCDH15, RNA5SP434, CST8, MSANTD2, RPL36AP27, COPS4, ENSG00000227054, ENSG00000224251, NTMT1, RNU6-1107P, H3Y1, AC131211.1, ENSG00000260735, GFM1, DERL2,
ENSG00000197794, NTSR2, RFC1, ENSG00000235147, RNA5SP95, ENSG00000273244, RPL32P24, EPB41L4B, MMP23B, ARAP1-AS2, ZDHHC12, ARHGAP33, CCDC186, CC2D1B, HLA-H, AC018755.1, MT1X, SERPINB13, PRTN3, LL0XNC01-250H12.3, MIR342, ENSG00000237398, LINC01333, NPW, LAMB4,
KBTBD8, MFSD11, GOLIM4, AC005703.1, CD99P1, EBF3, PARP10, EFCAB5, LOC100129616, PRKAR2A, HOXB1, LINC01613, LINC02138, BBS5, RNA5SP259, ISLR2, RND3, DEFB126, NPBWR1, CCDC34P1, AIF1L, ENSG00000237073, MIR6817, AC111170.2, AC011374.1,
ARHGEF2-AS1, RNU6-1102P, ENSG00000256100, PCDHGA11, ZSWIM8-AS1, ENSG00000260475, ENSG00000248949, TOP1MT, ENSG00000262619, ENSG00000279265, WDSUB1, PCED1CP, ALDH8A1, NRAS, UBA7, ENSG00000205105, ENSG00000230593, ENSG00000254427, AC087463.1, STIM2-AS1, LOC124903931, NEUROG1, TMCC1, NOVA1, ENSG00000256276,
ENSG00000267409, AGRN, ENSG00000237174, ENSG00000224078, CSNK1A1P1, ENSG00000232915, ENSG00000279059, TM4SF18-AS1, LOC124900227, ENSG00000224312, ENSG00000249307, CXCL14, LCN15, NEK2, AC009108.2, ITGAL, TRIM16, LOC124900369, HCG15, RBM11P1, AC104662.2, ENSG00000183514, SMIM10L2B, ENSG00000264775, ARL13B,
OTUD4, NME1-NME2, LETR1, THOP1, AC034226.1, RPS2P13, HAUS8, AL021391.1, KHDRBS3, ENSG00000214077, DSTNP3, ANK3, PBX1-AS1, CRADD-AS1, ENSG00000242255, LOC100420127, LINC02481, RIT1, ASPHD2, ATP8A1, FER1L6-AS1, PTGES, BNC2, RN7SL241P, MIR4289,
BIN3, ENSG00000264289, ASNSD1, TMEM255B, ENSG00000279106, IMPA2, TTC23L, SSU72, DLGAP2-AS1, TWIST1, ST18, ENSG00000240180, LMF2, AP000915.2, WAPL-DT, LINC01820, SEPTIN5, PGAM1P5, TBL3, TMEM174, ENSG00000251235, TERF1, WT1, CCNG2P1, WBP1,
AC100778.1, ENSG00000243915, ENSG00000281472, MSH4, CHTF8, MAPK11, LRIT1, TSLP, MIR3613, EMC3, AL031985.3, AL360182.2, LOC100887080, RPL27P11, AC084824.3, ABCD2, ENSG00000279524, TENM4-AS1, ENSG00000198788, ENSG00000263405, AC007405.3, ENSG00000232457, HMX2, ST8SIA5-DT, ENSG00000235013,
STXBP5L, KRT8P18, MINPP1, AC008869.1, MORN4, LRRC52, TPM4, CHKB-DT, AC023194.3, ENSG00000179342, ENSG00000271397, LINC02239, LINC00472, SEC24B-AS1, BANK1, KASH5, EYA2, MRPL40, ALG1L10P, MIR1237, AADACL4, ENSG00000234575, EMC9, PNP, TTC8,
IGHVII-33-1, WDR7, NEO1, ENSG00000224066, NME2, FAM24A, ENSG00000227543, LOC102724023, AL023806.1, BHLHA15, ENSG00000248231, ENSG00000259642, LAPTM4B, NT5M, H2AC20, ENSG00000260861, VPS13B, PM20D1, LINC00485, PLPP2, RAB27A, ENSG00000235628, MRTFA, ZNF610, PDSS1,
AC003982.1, AC105390.1, RNU6-821P, FARP1, BIRC3, MIR223HG, ENSG00000262471, ENSG00000263082, ATP6V0D1-DT, STPG4, ENSG00000275121, ENSG00000256450, AL596244.1, MASP1, ENSG00000272081, TRA2B, MIR1299, AC092332.1, TUBB4B, LENG1, AP005131.7, KLF15, ENSG00000211674, CATSPER3, IER5L,
IGHA2, UBE2J1, LOC105373220, HMGB1, AL627309.1, MLLT10, OBSCN-AS1, CNST, SF3B4P1, COG3, WDFY3, ENSG00000188365, GLS, IGFBPL1, FCMR, ENSG00000260848, ENSG00000218418, LOC100422399, MYL12-AS1, ENSG00000228121, HES5, SMCR8, USP21, VEZT, ENSG00000239793,
IGHJ2P, ENSG00000257545, ENSG00000247993, AL596247.1, NKAPL, NENFP3, ENSG00000238013, VSIG10, AP002433.1, GCNT4, ZSCAN5DP, AL589739.1, MIR4327, ZNF182, RNU1-23P, MIR6835, CHGB, UNC45A, ENSG00000279570, MSR1, KXD1, NRN1L, AL691515.2, ENSG00000259080, MYSM1,
PKD1L1-AS1, LINC01757, CDCA2, THRAP3, SNCB, MYOZ3, CALHM4, KAZALD1, AC008655.1, AL512598.1, MYO15B, GTF3A, THAP12P3, ENSG00000256263, RPS6P23, RFXAP, LINC00310, MAEL, RNU6-902P, CHURC1, LINC01816, ENSG00000204403, ENSG00000251196, PELI1, SRRM1,
WDR7-OT1, RNU6-1147P, SIMC1, ENSG00000228322, ASB6, KRT8P11, ENSG00000162840, LYRM4, LINC00703, MCRIP2P2, GNA13, ENSG00000233327, AC000068.2, SLC26A9, FRS2, DBP, SDR16C5, ZDBF2, AC118754.2, ENSG00000231240, VPS45, ENSG00000271002, CXCR2, DPPA5P2, ENSG00000271086,
AC003092.1, ERAS, FRRS1, ADAMTS7, SLC2A4, MIR219A1, PARD6G-AS1, ENSG00000267740, GBX1, ENSG00000280890, CALCR, AC131274.4, MGAT4C, LINC02772, AC007250.1, NPAP1P4, PABIR1, RPS20P33, ENSG00000230385, RDH13, ENSG00000280040, ENSG00000237892, MIR657, AC008805.2, MIR548Z,
U7, DSCAM-AS1, MTPN, DUSP10, WNT3, OR4N2, DSG1, EMC4, AC027335.1, DGAT2, MIR5008, LINC02623, IGLV1-40, ENSG00000276064, AC091820.2, ITIH2, AC011131.1, SNORD65B, SEPTIN10, CNBP, CNNM4, GPRC5D, AC008115.4, ENSG00000237990, GABRP,
LOC101929408, LOC105375366, RPL17P2, PFDN5, ASTL, RNU6-1247P, RPL28P5, OTOP3, ADCYAP1, LINC00898, RNA5SP125, ENSG00000227615, NUP133, FAM186B, ENSG00000274562, SOX11, PAN2, PPIAP30, MYG1, TLE5, ENSG00000239112, ENSG00000171483, ACOT9, KCTD14, ENSG00000213713,
TBX3-AS1, CNNM1, PPP1CC, SCFD2, ENSG00000177803, TRAJ34, ZNF579, ANKRD30A, HJV, TBPL1, CD40, DPH7, IGHD6-13, ENSG00000262801, MIRLET7IHG, RN7SL166P, SKIC8, ENSG00000234041, EEFSEC, RN7SL39P, AMPD3, BTRC, TMED9, GPR119, ZNF697,
REX1BD, ENSG00000259155, PSMA2, LINC01399, BIRC5, ENSG00000270614, ENSG00000235351, ENSG00000283602, CRLF3, LOC124900256, MIR5191, CYB561A3, LINC03065, FOXN3-AS2, RNU6-876P, ENSG00000228585, FAM124A, NDRG3, ENSG00000224263, B3GNT5, ENSG00000267662, AC022778.1, HVCN1, ADAMTS12, DHX8,
RAB8A, AC008050.1, LOC105375589, ENSG00000232873, RN7SL288P, ERN1, ENSG00000279129, RNU6-126P, CYP24A1, ERG, IGKV6-21, ENSG00000230718, LOC102723566, TMEM170A, ENSG00000267059, ENSG00000248926, LY75, VPS51P1, ZFP82, LINC02204, PDZK1IP1, AC022784.3, BASP1, LOC100128059, KSR1,
ENSG00000281126, IDH1, ENSG00000260443, ENSG00000280537, AL162726.4, ANAPC5, AC092295.1, SERPINA2, AGAP1, ENSG00000235120, LINC02498, ARF5, MIR4488, LINC02685, CYP11A1, AC005789.1, EYA1, LRRC1-DT, CLDN2, EML4, NXF3, ENSG00000279809, MIOS, ENSG00000256007, MGAT4EP,
CSK, AL359878.1, LILRB2, LINC01697, ENSG00000256982, TIMELESS, ZMYM3, POTEH, SCAF8, RN7SKP160, FGFBP3, FTH1P2, WDR41, MIR4290, B3GALT6, UBXN4, NUP88, SI, AC114341.1, ENSG00000266561, OSTM1-AS1, COPS7A, RNA5SP18, SUGT1P4-STRA6LP-CCDC180, ENSG00000258011,
AC097381.3, UBE2V1P5, ENSG00000254727, SUMO4, TRMT5, ENSG00000269755, LPAR5, ENSG00000234964, ENSG00000230821, THEMIS, ENSG00000254305, LINC02609, ENSG00000220515, LINC01856, LARP7P2, PMS2P3, SREBF2, SPEN-AS1, AC007996.1, ENSG00000280987, CSGALNACT1, GNA15, BPIFB9P, GHRLOS, DNAJA2-DT,
ENSG00000227585, PC, ATP2B1, ENSG00000262962, TMED1, CEP57L1, YWHAE, SEL1L, ENSG00000255063, LOC100129923, TSKU, RAG2, NT5C2, SNX10-AS1, POU6F1, FAM171B, TVP23C-CDRT4, CRNKL1, DRC4, PAX3, HIC2, OR4G11P, LTO1, ENSG00000256913, COG6,
NEIL1, FAM120C, TMEM14B-DT, LINC01266, RAB33B, ENSG00000232238, LOC101927089, AC125494.1, MIR135A2, ENSG00000260347, EPDR1, UBE2L5, ENSG00000255585, ENSG00000233672, ENSG00000235742, ANKRD20A1, ENSG00000250346, SLC35B1, NLGN1, ENSG00000231626, FLAD1, C12orf75-AS1, MIR557, CDHR1, PAQR5,
ENSG00000267475, PPAT, ENSG00000237879, RN7SL417P, AC024075.1, RN7SL121P, MIR1244-3, SNX18, ENSG00000272869, CD80, TMEM223, ENSG00000231424, RPSAP73, DENND3, VPS52, HCAR3, IQSEC3, LINC02754, ENSG00000205822, STRIT1, RNA5SP333, RPL10, MAFK, NXT1, LINC00689,
AC103563.2, ENSG00000267140, ENSG00000269495, ENSG00000262670, LOC105372316, ENSG00000229498, HBZ, AC007637.1, LINC01494, MTX3, LINC00581, PARLP1, ADH6, ENSG00000146147, ENSG00000258114, ENSG00000274116, LINC01944, LINC02777, AL137796.1, U8, MIPOL1, ENSG00000226301, LOC101927040, MIR889, ENSG00000279695,
ZNF391, SLITRK4, ENSG00000259923, LDHB, NUDT11, MIR6868, RPL37A, AC026469.1, DENND5B-AS1, CTAGE10P, PCAT19, ENSG00000175730, AC027373.1, OR10AD1, AC099343.2, REC114, ARPC1B, VAPA, ENSG00000236307, ENSG00000204791, ATP6V1G2, ENSG00000255309, TTTY14, ZNF296, AC125611.3,
ELF1, LINC02614, CR1L, SNTB2, CEACAM3, DNM1L, AL355073.1, CHST8, NOL6, ENSG00000258311, LOC124900542, ENSG00000227008, ENSG00000229345, PGPEP1L, FAM32A, RPL37P19, BORCS5, PHC2, DHX35, SLITRK6, LINC03048, TMC3, ENSG00000235945, LOC105375878, MYRIP,
AP006545.2, LINC00237, LRRC15, ENSG00000225118, MIR1225, AP001893.1, CLK2, RPL18A, AP005262.2, RAB40B, MEF2C-AS2, RSPRY1, ENSG00000206549, ENSG00000253439, NR4A1AS, SDCBP2-AS1, GORASP1, SPIRE2, WDR47, ENSG00000176043, TRBJ2-5, LINC02845, AL354919.2, TNFRSF18, ENSG00000264488,
FOXO3, MGME1, KIRREL3-AS3, ENSG00000244461, USP28, CCND1, HOXD11, LNCTAM34A, USP17L24, VPS37C, HPR, MAD2L1, C1orf232, RRAD, AP001437.1, NFIA, ASCC1, CFAP20, TUBB, ENSG00000226641, AC115989.1, MIR1245B, SERPINA5, AP003071.4, RNU1-108P,
PDK2, SCG5-AS1, ENSG00000218313, TEAD1, CCDC126, MIR3151, PRAME-AS, ATP4B, FLOT1, ESCO2, ENSG00000270111, GYS2, TRUB1, CPSF4, CEACAM22P, CFAP68, TMEM161A, AKT1, PLEKHM1P1, CD2AP, BCDIN3D, ENSG00000278593, SDK2-AS1, MIR3689E, SYCE2,
MYRFL, SURF2, IL3RA, DPP6, RPS25P10, RNU6-323P, RRP1, SUFU, ZNF850-DT, PLA2G5, LDLRAD1, RHOD, LOC347097, HEPHL1, MIR4740, PCARE, AC090970.1, FBXO6, ENSG00000258086, AL021408.1, AC115522.1, NBDY, TERB1, ENSG00000228305, ITGA8,
ZNF473-AS1, RNU6-431P, AL138963.1, AC100793.2, ITSN1, ENSG00000268750, PLA2G12B, LOC401442, AC004882.2, AF064858.3, SBNO1-AS1, ENSG00000186184, PTPN2, TRAPPC5, ACADL, MTCO1P20, ENSG00000280219, ENSG00000250862, CHTOP, ENSG00000226695, CLYBL, ACTR1A, MSN, LOC124905166, AL592431.2,
AC112907.1, BRF1, TGIF2, AC023034.1, HR, TTC21A, LNPEP, LOC105376219, DOCK7, MIR4756, MRGPRG-AS1, SHANK2, PLEKHH3, MEX3D, CA2, LINC02949, RNU6-189P, FSCN2, ENSG00000257062, ENSG00000234724, ENSG00000280078, ENSG00000227838, ANXA2, AL160271.2, LURAP1,
LOC124901189, KPNA2P1, CNIH2, ENSG00000229642, ENSG00000283234, DYNLL2-DT, GOLT1B, PRKCE, LOC105375992, RN7SL352P, ENSG00000213160, WDR38, LINC02055, ATXN8OS, AL357054.4, ENSG00000273217, LOC124904522, SUPT3H, C16orf54, GALNT4, IQCN, RAP1B, MAFTRR, AMOTL1, XPNPEP3,
ENSG00000237005, DACT3-AS1, ZNF467, STAT4-AS1, AL121829.2, CLIP2, HAND2, AC004801.5, IGLVIV-65, CHCHD1, ENSG00000253653, NCR3LG1, ENSG00000251670, LINC02873, COA4, FAM66C, VPS35L, AC090607.5, LINC01638, ENSA, LINC02762, EIF2A, AC145285.6, SNORD56, TTF1,
DIS3L, ENSG00000279300, MIR4303, LINC00967, LOC100132669, TRAV10, GRK2, CEPT1, AC066613.1, MIR4257, SMYD5, MYH13, AL049840.3, STIMATE-MUSTN1, ARLN, PDPR2P, RNA5SP527, NRG1-IT1, LINC00540, FBXL20, AC011396.3, SAP30-DT, AC093702.1, RN7SL153P, GTSF1,
ENSG00000266535, AC090358.1, ENSG00000263300, ENSG00000268858, ENSG00000279120, FXYD2, ENSG00000225416, ENSG00000274500, TASOR, ASCL2, HAS3, LINC01504, AC087897.2, RNA5SP286, ZNF230-DT, LINC02920, ENSG00000276309, TARS1, KRT19, MARK2P10, ENSG00000230061, USP27X, COPB2-DT, AL392172.1, RNU6-1158P,
AL162231.2, RNU6-743P, ZNF581, ENSG00000225365, ENSG00000215349, ATP5F1D, SYCP1, WDR20, NFYB, MIR30E, RITA1, CDCA8, RN7SL443P, AC115622.1, EIF4ENIF1, ENSG00000225797, ZYXP1, ENSG00000223299, CCDC198, IDO1, PPP1R1C, TLK2, LOC105374409, RPL23AP85, BBIP1,
ENSG00000246250, SMG6, AC012506.2, AC099753.1, ZBBX, ENSG00000226199, ARHGAP44, TMC5, ENSG00000267355, OR8B10P, AC007463.1, ENSG00000231395, CRK, RNU2-17P, MTHFD1, PPP3CA, NUTF2P6, MIAT, RGL2, ENSG00000254265, NDUFB8P2, ENSG00000270243, CIART, ENSG00000223475, ENSG00000254699,
SLC30A1, AC105389.1, AL645941.1, LINC01915, ENSG00000200304, C16orf89, TMEM219, HSPA4L, RIPK3, ZNF398, LMNB1-DT, AL034550.1, DOC2B, TAFAZZIN, HAUS3, ENSG00000273472, EPC1, LINC02899, LINC01271, AC100871.2, ZNF69, RPS3AP24, AC106799.1, MRPL37, PTH1R,
AC093512.1, LINC01098, FOXD4L1, ENSG00000224430, C10orf67-AS1, RN7SL633P, PDPK2P, ACVR2B, AC090970.2, PABPC1L, GAPDHP57, AC011498.1, ENSG00000225513, C7orf57, SNORD116-20, AC025575.1, GCC2-AS1, LOH12CR2, PTOV1-AS1, ZFPL1, ZNF839, LINC01291, WNT16, CROCC2, TAF1A,
MIR3686, DAAM2-AS1, PPIL6, ENSG00000232494, LOC124901990, COL4A6, ENSG00000253666, ALKBH7, SUGP1, SPINK7, AC245041.2, MTBP, UTP6, LOC403312, JPH1, RNF213, VWCE, GLIPR1L1, AL121672.1, EIF3B, RCAN2, ENSG00000259349, ENSG00000274874, CTPS1, CRYGD,
LINC01350, RNU5A-6P, RNASE2, SS18, SMIM29-AS1, TTLL10-AS1, FAM167A-AS1, LOC105371762, CFAP184, IFT20, CWC15, DENND4C, FREM3, ENSG00000258582, ENSG00000213170, UBE2E2, SLC2A2, ENSG00000250906, TOMM6, ODAD2, RARRES1, ANAPC1P5, LOC127814295, SLC26A1, RPL19P8,
ENSG00000228196, BEND6, ENSG00000264340, ZBTB17, MAP7D3, SNX6, ENSG00000276859, RPLP2P4, ENSG00000247317, PRDM7, CHKB, MIR4752, AC023825.2, RN7SL65P, RNF144A, PALD1, RN7SL147P, CCDC6, ENSG00000254973, AC137590.1, ENSG00000249985, RNF139-DT, ERV3-1, KRT8P5, ENSG00000217135,
ENSG00000266774, AL121845.4, LCIIAR, CTTNBP2NL, RPS20P28, CARNMT1, NLRP14, PIWIL3, LOC124901020, ENSG00000273812, LOC100422300, AC007389.5, ENSG00000225442, LENEP, PLA2G4E, ZNF165, HAT1, RIF1, THRAP3P1, PACRG, LOC105372146, RFC4, PDE6A, NDUFAF1, ATP8B5P,
JOSD2, HMGB1P32, MIR3922, DPY19L3-DT, GNG3, ENSG00000254271, CYP27A1, AC009093.6, C11orf42, PVRIG, RNU4-1, SRGAP3-AS3, SGK1, BUD23, PPWD1, IL13RA1, RNU6ATAC12P, RPL23AP48, ENSG00000255672, DCAF8-DT, CBLN1, TRPS1, AL160313.1, ENSG00000263620, ENSG00000248539,
SFTA3, RPS17, AP2A2, AC015813.1, ENSG00000273721, SLIT2, ENSG00000248278, ZNF735, ENSG00000226822, RN7SL187P, NT5DC4, GK, AC116025.2, MIR298, AC093424.1, FP325330.3, C17orf47, ENSG00000261226, SCAND1, YAE1-DT, OR2AT2P, EIF2B3, DOCK11, ATP10B, ENSG00000224727,
CCR7, SLC13A5, CGB1, ENSG00000227133, CYCS, BCRP8, ASIP, GPR139, ENSG00000250644, SAPCD1, NOP58, AC007378.1, WTAPP1, ENSG00000279334, AC012501.2, KRTAP3-3, AC022762.2, AC099508.1, MMADHC, TNFRSF12A, CLDN19, PPP2R1A, ENSG00000233937, NEBL, ENSG00000221571,
CNP, WDR87BP, TRAV8-2, OTOR, AC008440.3, SNX25P1, DTWD1, B4GALT5, E2F6, IGLV1-51, ENSG00000266929, TANGO2, PPFIA3, ENSG00000225842, ATAD2, ART3, SLC24A3, GJB6, ENSG00000264187, ENSG00000279220, AC245100.1, WNT1, ENSG00000255234, ENSG00000256181, LRRN3,
DDR1, DNAJA4, TRBV5-7, DAAM1, KLK4, LOC105373888, ENSG00000279304, CHRM2, RN7SL756P, FGF17, AP000692.2, AL592494.2, LINC02293, RPEL1, SCAMP1, ITGA4, ENSG00000279369, F9, E2F5, DOK7, ENSG00000275387, ADGRV1, UBE2Q2P11, LYAR, PGM1,
ICAM2, AC079305.3, ENSG00000233246, UBE2D4, RNU6-487P, FNBP1, AC020978.6, MXRA7, AC004917.1, ENSG00000270980, SLCO4C1, SPHKAP, RPL31P36, LOC124904631, OR6L1P, ENSG00000251508, SPRYD3, ENSG00000124097, CST9L, RFX4, CSMD2, KCTD3, KRABD3, CARD14, HACD4,
HIP1, FURIN, NACC2, LINC02387, SNORD19B, UPK3B, CEBPA-DT, XIST, NDUFV1-DT, PISD, YRDC, ENSG00000262633, ENSG00000258655, TSPAN32, STK11, AC009283.1, PIP, ENSG00000227262, AL929236.1, ADSS2, NRSN2, MTM1, JTB, PYHIN1, MED18,
HIKESHI, RNFT2, ENSG00000255909, ENSG00000216331, CPNE9, CTTNBP2, OSBPL11, DCP2, DST, LINC02909, UBXN2A, AP006621.1, ENSG00000266794, IHO1, RNA5SP30, FCAR, MTDHP4, KRT7-AS, RN7SKP258, ENSG00000241690, NDUFC2, RAC1P7, ENSG00000261459, RPLP0P6, QTMAN-AS1,
GM2A, BUD31, ENSG00000215790, LINC01243, AC019131.1, ENSG00000250099, ENSG00000283245, RPL7P49, PRODH2, ENSG00000259308, RPL34, ENSG00000272146, ENSG00000261472, ENSG00000242366, PPOX, ENSG00000263126, AL137024.1, AL162595.2, FAM110D, CFAP119, EEF2K, ANKRD27, ENSG00000277572, LOC100420839, ENSG00000280417,
CLXN, CCL23, BAX, ENSG00000248238, ENSG00000180172, LAMTOR3, ENSG00000235819, PTPRO, PTPRG, AMMECR1L, RN7SL684P, ENSG00000224570, ENSG00000259581, DISP2, GET3, HS3ST6, ENSG00000166104, DCXR, FTOP1, UTS2, ARID5A, LINC02848, ENSG00000230964, ENSG00000272853, BAZ1A-AS1,
AC110285.4, MIR6865, ENSG00000273018, ENSG00000235420, AL133419.1, ENSG00000244331, MAP4K2, ZNF713, ENSG00000244153, ADRA1B, MARCKS, AL035458.2, CCDC85C, DNALI1, CCL18, VIRMA, GNGT2, ENSG00000231079, AL844908.1, CAPZB, AL020997.2, NRAD1, ENSG00000264193, AGER, ENSG00000251685,
IGLVI-63, CHL1, RNU6-720P, NREPP2, ENSG00000271149, ENSG00000257905, ENSG00000253603, GNRHR2, UGT2B11, RFWD3, ENSG00000256826, RXRG, LOC100128373, COL2A1, DPAGT1, CAMSAP1, CFDP1, ZNF572, ADPRS, ZP2, MIR4458HG, BCOR, ENSG00000260992, MTG1, PDP1,
PCDH20, AHI1, SNHG33, ENSG00000275339, USHBP1, PGRMC2, OAZ1, ASCL1, IGLJ5, ENSG00000170647, SF3B4, PECAM1, ENSG00000235319, ENSG00000256861, ENSG00000274099, DLX5, SLPI, PRIMA1, LOC105375635, INTS4, PRKCZ-DT, AC015660.3, AC103987.2, MIR4294, LDHAL6A,
CCDC160, MAPK12, ENSG00000267557, HOOK1, ENSG00000271412, MORF4L1, ECEL1P2, PPP4R2P4, ENSG00000243347, BRF2, MIR526B, ENSG00000234304, H1-6, LINC03014, RPRD1B, MARK1, EFNA4-EFNA3, PPP2R2A, KRTAP10-4, CCNJL, ENSG00000225063, TARBP1, ENSG00000279393, ENSG00000255916, MINDY2-DT,
ENSG00000233588, MS4A15, ATP6V1H, AC078846.1, GCNT2, LRRC2-AS1, LOC105374780, CCL2, ENSG00000273142, ENSG00000237980, DSCR4, ENSG00000258504, TLR4, ENSG00000280454, OGFOD3, HORMAD2, ENSG00000150526, ENSG00000234627, TST, LOC124900310, ENSG00000253840, HSD11B2, OTOG, RNU5F-7P, SRP54,
EXOSC10, AC004803.1, BATF3, ENSG00000269859, PYGO2, COQ7-DT, ZNF155, ZMYND19, UBE2Q1, KLHL25, ENSG00000215838, LRRC77P, NEDD4L, VAX2, PPM1M, RPL32, DGKB, ENSG00000277041, ZNF335, AC011516.1, INTS6P1, PACS1, RPL36A, AL035250.2, MIR548AI,
ENSG00000280351, ENSG00000213236, ENSG00000234863, MCM5, CNNM3, PRKRA, ENSG00000226701, CAPN7, MMP2, NOL10, PARVB, KCNA6, CIRSR, KPNA5, ENSG00000228118, ENSG00000226016, ENSG00000280155, ENSG00000279906, FMOD, IL1RN, PRR7, RN7SL703P, ENSG00000249334, LINC02965, AK2P1,
SMARCA4, ENSG00000214265, RNU7-183P, ENSG00000234567, DARS2, AC027117.1, TEAD1-AS1, NCKAP1L, AC008443.4, YDJC, KRT18P31, ENSG00000228143, ETV4, CD99, PTPRT, ENSG00000272660, ABCC5, ENSG00000271671, AP001619.1, NHSL1, ENSG00000248668, ADA, ENSG00000226149, SNORD92, ENSG00000183674,
AAGAB, RNU1-38P, ZNF709, DDX11-AS1, ENSG00000236156, CSRNP3, FGFRL1, GTPBP3, KEAP1, NFXL1, HECTD1, TCFL5, TCTN2, AL355483.3, LOC100422013, ENSG00000231398, NLRC5, HARBI1, AC099550.1, AL589765.4, NACA2, MIR3665, CCR10, SNORD63B, AC020743.1,
SNX1, LINC01888, MIR6740, GEN1, LINC02251, SCARNA21B, AC069280.1, EVI2B, PGM2, ZDHHC21, AC015660.2, LOC124900324, FJX1, H2AZ2-DT, TSPAN6, LINGO1, RNVU1-3, ENSG00000280340, ENSG00000279859, AL358115.1, RPS17P6, AC022405.1, LINC01255, ENSG00000236115, PTGFR,
H2AC15, LINC03143, ENSG00000231668, DSP-AS1, ENSG00000240036, FAR2P3, LRRC4, LOC124900262, CYGB, ENSG00000236998, RPL9, LINC00539, SUSD3, ENSG00000260148, P3H1, INO80B-WBP1, ARRB1, AL357314.1, TLN2, BCL10, ANKRD34B, AL139246.5, FAM229B, CPLX3, PRR12,
POLR1HASP, ENSG00000226825, LOC124906712, RSU1, ENSG00000250455, AC215522.3, NR2F6, KRAS, TRERF1, ENSG00000232739, ENSG00000158482, NTM, AC104417.2, ZSCAN26, RNF213-AS1, HPS1, ENSG00000239828, THBD, DDX60L, AC116035.1, SLC66A1LP, KMO, AC127537.1, AMIGO3, NAMPT,
TBC1D19, CTSZ, AL109614.1, PCED1A, FANCF, TSPAN3, CNKSR1, SKI, MFAP2, AC133480.1, CFAP100, NAA50, AC008750.5, KRT8P37, ABHD17B, MIR425, LKAAEAR1, SEPHS1P6, GRHL2, MTMR11, ENSG00000237234, ENSG00000233216, TMEM38B, IQCB1, NSMF,
PEX6, ENSG00000225385, MELK, ELN-AS1, ENSG00000271190, DMTF1, RN7SL361P, FAM86B1, C5orf34, LOC100133316, AC009110.1, PLEKHA8P1, TMEFF2, AC117394.2, DBN1, CACNB3, LINC01260, TAGAP, GOLGA8M, LOC124900399, PRKAB1-AS1, LOC102723690, ENSG00000274823, AC018450.1, NAA50P2,
AC092143.2, MECP2, IGHD4-11, LOC101927727, GTSF1L, ENSG00000255136, ENSG00000254453, LNPK, SLC26A4, RNU6-99P, C11orf91, ENSG00000227264, HCK, AC133919.2, ENSG00000268148, SFT2D1, ENSG00000235338, COL3A1, MTCO2P20, NF1P6, SAP30BP-AS1, LINC01987, ENSG00000250195, ENSG00000233990, MTRR,
DDAH1, SCARNA18B, ENSG00000253182, CAPN10-DT, ENSG00000235968, RBM17, RBM26-AS1, ENSG00000231841, LINC00303, GNG12-AS1, ENSG00000214439, ENSG00000268797, PSMD10, ENSG00000264655, RN7SL564P, PROK2, ZBTB49, TRABD-AS1, AC107973.1, ROCK1, AC125257.1, FREM1, OR51I2, TGFBR3L, GPKOW,
NIFKP8, ENSG00000248725, KIF25, RPS6P9, RAB30-DT, MVD, RAD23B, TMEM88, ENSG00000241721, EFEMP2, ENSG00000267102, LINC00316, CBR1, ASF1A, ENSG00000205971, MARCHF7, AL356481.2, LYPLA1, MAGEB1, ENSG00000238059, RPL21P69, TNFRSF21, ENOX2, ENSG00000175741, LOC158434,
ZNF350, EXOC1L, ENSG00000253228, GSTA3, IQGAP3, ARFRP1, SUCLA2, RPS12, ENSG00000200966, DKK3, TUFT1, KRT18P15, ENSG00000197445, LINC01909, ENSG00000249096, MIR6730, CLDN6, ENSG00000235105, AC005863.1, SOWAHC, DDHD1-DT, NEGR1, ENSG00000267084, NMB, KCNN1,
TRAV20, RN7SL337P, SLC66A2P2, ACAT2, AL132655.3, SNORD116-9, CTBP2, S100PBP, SRPK2P1, GMPPB, WDR33, ENSG00000270427, ENSG00000254518, ENSG00000279407, SLC4A3, FTH1P29, NDUFB8P1, RNU6-182P, ENSG00000223831, ENSG00000238156, PTTG1IP, ARRDC2, AC026780.1, SF3B6, HELB,
RNU6-32P, ENSG00000227893, RAB5B, LINC02071, ARMC1, TKT, ST3GAL6, PRH1-PRR4, LBR, FKRP, ENSG00000236476, ENSG00000275645, AC078842.1, LINC02168, FBLN1, AC087521.3, BAHCC1, LOC105377730, ENSG00000267337, LINC01969, LIF-AS2, ENSG00000237323, R3HCC1, NOTCH2P1, LOC100506444,
ENSG00000280037, CEP43, GMPS, TP53, IL12A-AS1, SCTR-AS1, ZNG1A, AC092953.2, AC092120.1, ENSG00000242001, ENSG00000261416, TMSB4XP4, FCRL6, KIF16B, GJD2-DT, SCAF1, NCKAP1, L3MBTL4, ENSG00000254170, ENSG00000224240, LINC03123, SCAMP3, ENSG00000234771, HRG, ENSG00000242531,
PLAGL1, AC007563.2, ENSG00000235454, LINC02774, ENSG00000249996, ALOX15, CBLB, ENSG00000272250, SIAH2, C7orf78, ENSG00000277653, RNU6-163P, BSCL2, OR56B4, FAM86FP, AL513321.2, ACTN3, RBM33, LMAN1L, AC104664.1, ARHGAP15, CES1, MIR365BHG, ENSG00000254949, IFT52,
DDX31, TARBP2, ENSG00000270504, SLC45A4-AS1, PYGO1, AC084706.1, AC022400.2, PI4K2B, HPN, ENSG00000234142, ENSG00000215184, SMPX, BMPR2, ENSG00000256984, SERTAD3, AC015802.4, RPL36AP54, PUSL1, RAB42, SNORD115-21, MARCHF6-DT, TFE3, RNF10, GLOD5, TUBGCP2,
AC011939.2, IL38, TFB2MP1, ENSG00000188280, SLC15A2, AC139720.2, TMEM107, LRRC61, ENSG00000277192, TENT2, SMN2, SOHLH2, ENSG00000246627, TTPAL, ENSG00000283229, PARP3, PCOTH, ENSG00000111671, LHB, MT-ND5, ENSG00000279979, TSNAXIP1, RORA-AS1, ENSG00000231369, MYBPHL,
ARNT2-DT, CKMT2-AS1, AL117335.1, ZNF396, AC004492.1, PLAT, ZNF232, ENSG00000257681, AC010547.2, ENSG00000228643, LINC01923, PCDHGB2, AL136090.1, RIC8A, AC123595.2, AC025262.1, AL662797.1, INPP5D, ENSG00000255051, SHROOM2, MIR6841, CLEC16A, POLR2M, LOC100420583, HYI-AS1,
RPS20P25, AC138123.1, ACTBP1, AC008264.2, AC021785.1, B3GALT9, AL445222.1, KCNT2, MIR4655, ZNF107, INAVA, KCNIP3, ACAT1, RPL7AP82, OR7E55P, MIR25, CDIPT, ENSG00000279135, AL512288.1, LOC100129554, HOMER1, ENSG00000280675, ENSG00000224366, RPS2P21, ENSG00000228683,
HASPIN, KLK5, MMP20, CCT8P1, ENSG00000271727, AP002892.2, GAREM2, ROR2, DROSHA, ENSG00000251015, ENSG00000280187, AC017100.1, MTUS2, ENSG00000223503, ZNF641, KIAA1328, AIRE, AP003174.1, HSPE1, SLC22A10, SMYD1, ENSG00000243024, ENSG00000254601, MPP3, LINC02343,
SLC5A1, RNU6-503P, CACYBPP3, RFX3, FHDC1, ENSG00000188801, ENSG00000223986, GALNT3, ITPRIPL2, TYK2, KLHL29, ENSG00000214812, AKR1B10, LINC02523, UBE2V1P16, RN7SL841P, AP000769.2, AC078852.2, HS1BP3-IT1, SSU72-AS1, ENSG00000231837, ENSG00000279781, SH3BGR, ENSG00000272281, BNIP3P32,
LINC02064, ENSG00000279054, ENSG00000213332, RNU1-114P, ENSG00000267676, RNU6-222P, ENSG00000276680, UFL1, KRABD1, ENSG00000225011, RNU6-1205P, KIF21B, MYO5A, ENSG00000279357, TOMM20, AC022509.3, ENPP2, AGPAT5, LINC02284, SCLT1, SLC24A1, AL160291.1, AC091062.1, INO80D, ENSG00000253564,
AZGP1P1, ENSG00000220139, SCN2A, ZNF316, CHURC1-FNTB, BRI3BP, CD101, RBBP8P1, TRBV9, AC092800.1, TRADD, ENSG00000278966, HLA-DQA1, MISFA, DDC, LOXL2, ENSG00000220412, RNU6-1332P, MNS1, CCNJ, YAP1, ENSG00000250398, MAPKAPK2, ENSG00000213150, GSTM5
